# PMC2875624__F1

Organism: Homo sapiens
Source: Harmonizome dataset PFOCR Pathway Figure Associations 2024
Set type: pathway
Association: protein-pathway associations extracted from figures in published literature
Measurement: association by literature curation

Alterations in transforming growth factor beta signaling cause changes in chondrocyte differentiation and osteoarthritis development (Pathway Figure Optical Character Recognition, )

Genes (9):
- SMAD3 (SMAD family member 3)
- SMAD7 (SMAD family member 7)
- RUNX2 (RUNX family transcription factor 2)
- SMURF1 (SMAD specific E3 ubiquitin protein ligase 1)
- SMAD6 (SMAD family member 6)
- SMAD5 (SMAD family member 5)
- SMAD1 (SMAD family member 1)
- SMURF2 (SMAD specific E3 ubiquitin protein ligase 2)
- SMAD2 (SMAD family member 2)

Study: PMC2875624
Link: https://pfocr.wikipathways.org/figures/PMC2875624__F1.html
